# protein import into peroxisome matrix, receptor recycling

Organism: Homo sapiens
Source: Gene Ontology annotations
Aspect: biological process
Evidence codes: IDA direct assay; NAS non-traceable author statement

The process in which peroxisome targeting sequence receptors dissociates from cargo proteins and are returned to the cytosol.

Genes annotated directly (8):
- PEX10 (peroxisomal biogenesis factor 10): involved in, IDA PMID:24662292
- PEX6 (peroxisomal biogenesis factor 6): involved in, IDA PMID:16314507; IDA PMID:16854980; IDA PMID:19208625; IDA PMID:21362118; 2 more
- PEX1 (peroxisomal biogenesis factor 1): involved in, IDA PMID:16314507; IDA PMID:16854980; IDA PMID:19208625; IDA PMID:21362118; 2 more
- PEX5 (peroxisomal biogenesis factor 5): involved in, IDA PMID:11336669; IDA PMID:22371489; IDA PMID:29884772
- PEX12 (peroxisomal biogenesis factor 12): involved in, IDA PMID:24662292
- PEX2 (peroxisomal biogenesis factor 2): involved in, IDA PMID:24662292
- USP9X (ubiquitin specific peptidase 9 X-linked): involved in, IDA PMID:22371489
- PEX26 (peroxisomal biogenesis factor 26): involved in, NAS PMID:35805150

Complexes and other annotated entities (1):
- Peroxisomal receptor export module complex: involved in, NAS PMID:35805150

Identifier: GO:0016562
Synonyms: peroxisome matrix protein import, receptor recycling; protein transport into peroxisome matrix, receptor recycling; receptor recycling during peroxisome matrix protein import; receptor recycling during protein import into peroxisome matrix; receptor recycling during protein transport into peroxisome matrix
Parent terms: is a receptor recycling; part of protein import into peroxisome matrix
